Tmeff1
Mus musculus, miEAA, NPInter mature

microRNAs (4):
mmu-miR-30a-3p, mmu-miR-30e-3p, mmu-miR-338-3p, mmu-miR-677-5p
